regulation of cell communication by electrical coupling
Homo sapiens, Gene Ontology annotations

Any process that modulates the frequency, rate or extent of cell communication via electrical coupling. Cell communication via electrical coupling is the process that mediates signaling interactions between one cell and another cell by transfer of current between their adjacent cytoplasms via intercellular protein channels.

Identifier: GO:0010649
Parent terms: is a regulation of cell communication
Regulates: regulates cell communication by electrical coupling
Child terms with annotated genes: positive regulation of cell communication by electrical coupling (3); regulation of cell communication by electrical coupling involved in cardiac conduction (11)
Aspect: biological process
Evidence codes: IEA electronic annotation; IMP mutant phenotype; ISS sequence or structural similarity; TAS traceable author statement

Genes annotated directly (7):
- ASPH (aspartate beta-hydroxylase): involved in, TAS PMID:22123818
- CAMK2D (calcium/calmodulin dependent protein kinase II delta): involved in, ISS
- CASQ2 (calsequestrin 2): involved in, IMP (occurs in cardiac muscle cell) PMID:16908766
- GJA5 (gap junction protein alpha 5): involved in, IEA
- SLC8A1 (solute carrier family 8 member A1): involved in, TAS PMID:17614935
- SRI (sorcin): involved in, TAS PMID:17699613
- TRDN (triadin): involved in, TAS PMID:19567751

Further genes annotated to more specific terms (9):
ANK3, CALM1, CALM2, CALM3, CAV1, HRC, IRX3, PDE4D, TBX5
